Organism: Saccharomyces cerevisiae S288C
Source: Gene Ontology annotations
Aspect: biological process
Evidence codes: IEA electronic annotation

Genes annotated directly: involved in, IEA (4):
- AVT5 (amino acid transporter)
- AVT6 (aspartate/glutamate transporter)
- AVT7 (Avt7p)
- HIP1 (histidine permease)

Further genes annotated to more specific terms (2):
AVT1 RTC2

GO term: L-histidine transmembrane transport
The directed movement of L-histidine across a membrane.
Identifier: GO:0089709
Parent terms: is a aromatic amino acid transport; is a azole transmembrane transport; is a L-alpha-amino acid transmembrane transport
Child terms with annotated genes: L-histidine transmembrane import into vacuole (2)
